U11 snRNP
Homo sapiens, Gene Ontology annotations

A ribonucleoprotein complex that contains small nuclear RNA U11, a heptameric ring of Sm proteins, as well as several proteins that are unique to the U11 snRNP, most of which remain associated with the U11 snRNA both while the U11 snRNP is free or assembled into a series of spliceosomal complexes.

Identifier: GO:0005692
Synonyms: snRNP U11
Parent terms: is a spliceosomal snRNP complex
Aspect: cellular component
Evidence codes: IEA electronic annotation

Genes annotated directly (2):
- Homo sapiens (human) RNA, U11 small nuclear: part of, IEA
- TAF12-DT (TAF12 divergent transcript): part of, IEA

Complexes and other annotated entities (9):
- HSALNT0291069: part of, IEA
- HSALNT0291068: part of, IEA
- HSALNT0003952: part of, IEA
- HSALNT0291070: part of, IEA
- HSALNT0003956: part of, IEA
- HSALNT0291059: part of, IEA
- non-coding RNA: part of, IEA
- HSALNT0291058: part of, IEA
- partial RNU11 small nuclear RNA: part of, IEA
